Disease: Tuberous Sclerosis
Species: Homo sapiens
Database: DisGeNET, all sources
UMLS: C0041341
Class: Neoplastic Process

Score 0.3 or more (3):
TSC2, TSC1, IFNG

Score 0.1 to 0.3 (9):
EIF4EBP1, MTOR, PIK3CA, PIK3CB, PIK3CD, PIK3CG, PKD1, SLC12A3, TESC

Score below 0.1, mostly text-mined (277):
PTEN, AKT1, TP53, STK11, IGF1, RPS6KB1, OGG1, RASA1, TYMS, DDIT4, BRAF, GH1, IL1B, IL6, ABCB1, PRKAA1, PRKAA2, PRKAB1, PRKD1, MAPK1, PTGS2, RHEB, VDR, CCL26, TBC1D7,
MIR21, ABO, APRT, DCX, EGF, EGFR, EPHB2, FMR1, GRM5, MEN1, MFAP1, MT-CO2, NF1, PCNA, MAPK3, PTPN4, RAP1A, RPS6, TNF, VEGFA, VEGFC, VIM, RGS6, BCL2L11, CRTC1,
RABGEF1, TERF2IP, FLCN, MIR132, MIR146A, MIR147B, C20orf181, MTCO2P12, ABCA4, ABL1, ACTB, AGER, AKT2, AMELX, AMH, ANXA1, ANXA6, AQP4, BMAL1, ATM, KIF1A, CCND1, BCL2, OPN1SW, BDNF,
BMP4, C1QBP, CANX, CBR1, CD8A, CDK7, CDKN2A, CDX2, CLN3, CMM, CRK, MAPK14, CSF2, CCN2, CTLA4, CTNNB1, DBH, DECR1, NQO1, EIF4G1, EREG, PTK2B, FCN2, FLNA, FLT1,
FLT4, GABPA, GC, GCHFR, OPN1MW, GFAP, GJA1, GCLC, GNA11, GNA12, GPT, GRN, GRIN2C, GSK3B, HCRT, HGF, HMBS, HRAS, HTR2C, ICAM1, IFI27, IKBKB, IL4, IL6ST, CXCL8,
IL12A, IL17A, ING2, INHA, IRF7, IRS1, KRAS, LAMC2, LIG4, MME, MMP2, MNAT1, MPP2, ABCC1, MYO1B, MT-CO1, MTTP, MUC1, MYC, NFE2L2, NFKB1, NGF, GNE, NOTCH1, NPC1,
NTF3, NTF4, TNFRSF11B, PRDX1, PAH, PAK2, PAM, PDCD1, PDGFRB, PEX13, PIK3C3, PITX1, PLA2G1B, PLCD1, PLG, PRRX1, POMC, PSMD9, PTGS1, PVALB, RAP1GAP, RBBP4, S100A1, S100B, CCL2,
CCL24, SDC2, SDHB, SHOX, SLC2A1, SLC12A2, SOX9, SPINT1, SPP1, ST14, STAT3, STIM1, ELOC, TCOF1, TFRC, TRPC4, TYR, YWHAB, YWHAZ, AIMP2, HMGA2, SLC7A5, IKBKG, CASK, IRS2,
RIPK2, CDK5R1, KLF4, ADIPOQ, GRAP2, DEPDC5, AKT3, LRPPRC, LILRB2, ZNRD2, GLRX3, AHSA1, DCTN6, TNFSF13B, OGA, NES, UTS2, TRIM31, WDR45, PARK7, DKK1, TBC1D9, PHLPP1, RPGRIP1L, MLYCD,
AMACR, PPP1R15A, RNF19A, POLDIP2, BEX3, LAT, SGSM3, NOX4, IL21R, IL22, TMED7, RMDN1, TLR7, TNFRSF12A, IL23A, RMDN3, SYBU, WDR45B, CHPT1, RALGAPB, SLC12A5, ARID1B, RPTOR, CIP2A, GRHL3,
IL21, NEUROG2, DHDDS, FUZ, COL18A1, CCDC8, BEX2, ORAI1, LINGO1, UBASH3B, WNT3A, CDCA5, PLB1, RMDN2, MARCHF10, HEXD, TICAM2, MIR142, MIR223, PIM3, OPN1MW2, IH, TMED7-TICAM2, TCF4, OPN1MW3,
UPK3B, H3P23
